# Nsmaf

Organism: Mus musculus
Source: miEAA, miRTarBase mature

microRNAs (2):
- mmu-miR-181a-5p
- mmu-miR-451a
